Posterolateral visual area, layer 6a
Mus musculus (genes given as human orthologs), Harmonizome dataset Allen Brain Atlas Adult Mouse Brain Tissue Gene Expression Profiles

Set type: tissue
Association: gene-tissue associations by differential expression of gene across tissues
Measurement: gene expression by in situ hybridization

High expression (608):
BAIAP2L2 GLB1L2 FLT3LG TMBIM4 NSMCE4A LRRC8B FHIP1B GPD2 FERD3L NKAP GPI RTF2 GNG12 AGBL1 TBX4 SSMEM1 DDX19A ARTN GXYLT2 OVCH2 CDRT4 KNSTRN NEURL1B BMP8A PDLIM1
BNIP3L HDAC4 ZAR1 CERCAM ELF2 PLAUR YKT6 IFRD2 NR3C1 MEMO1 NLRP6 CRX PRSS16 TET3 SPMIP10 UBXN2B CD34 CCL4 LOC102723545 PTK2 NCALD RGS18 MCM7 HP1BP3 TNNI3K
APH1A XKR7 NAA20 OR6A2 DUSP23 DNAH14 PHETA2 CCN1 SLC25A45 ATRIP UNCX LRRC56 ACTR1B DNAJB8 MET CTSG OR2T1 PRPF38A HARBI1 MAP3K5 MSH4 OR6F1 TAF9 SLC30A7 CD8A
POLA2 FGF4 PRG2 OSBPL11 EPHA5 ANKRD17 ZBTB43 DCLK1 ALPK2 G3BP2 RSF1 PACS1 ZMIZ2 CCDC27 TERF2 TANC2 RPH3AL RELL1 PSMC3 GMPR2 ADAM17 RAB28 ZBTB33 PABPN1L LAMB3
CHMP1A COL5A1 ACSM4 PCNA PRRG1 ELL2 VTI1A MFSD2B KLHL42 ZNF560 ZC3H14 KHDRBS3 TRPC4AP RAB26 HOXC10 EFHD2 DPPA2 SPIB POU5F1 RPE65 CXorf65 CHSY3 POLR2C SLC1A5 OSBPL10
CCKBR CLDN9 MPHOSPH6 PXDN ZNF112 FBXL16 C6orf141 MAMSTR SPATA19 SH3GL3 SNCB CRNKL1 FNDC11 PODN GALNT9 IGDCC3 CSRP3 HOXA5 KBTBD2 RAB4B OR51I2 SLC25A21 VPS26A GOSR1 TBC1D24
ZNF729 ZNF428 NRAS CD84 EPHB6 RBL1 NFYA ANKRD33B MYO9B GNPDA1 PHC1 ZNF597 KLC3 ASAP1 ENY2 THBS4 FEZF2 KLK7 TPGS2 HSD17B6 PPP4R3B SUMO2 CST6 PIP5K1C MACROD2
PPID SLC60A1 MED9 AMMECR1L TRPV6 ANKRD22 RYK GRPR RGS3 SDR42E1 DYNLL1 RETREG3 C1RL SIRT1 DTWD1 ANKLE2 IRX6 CASP7 CRYL1 DPY19L1 RAB20 RXRB TLE4 ACTG2 HCAR1
IL31RA ADCK1 ERGIC1 PPP1R3B ARL4D ARF1 SNRNP27 IL12B CDK2 TAS1R2 HOXD13 SEMA3E RXFP1 NUDCD3 TRIM59 MYSM1 CCAR2 TNPO3 MRPL37 TRAPPC3L TIMM10B OTC KLRD1 NEIL3 ZNF317
FAM110D VKORC1L1 ZNF593 ATP1A1 COX4I2 NIFK XPOT CHIT1 TENT2 PCDHA5 LRRC25 WDSUB1 CYTL1 ACAD10 RPRM CYB561D1 DLG1 CNTN3 SPATA21 NBEA EFR3A CLDN19 CNOT7 ARFGAP3 DPY30
ZIC4 KLF5 PRKCZ TMOD4 WDR4 ADD1 CUZD1 ADAM10 INSM1 LCN12 LMBRD2 TDRD6 ORC6 PTP4A2 INAVA B3GALT2 ARNT TRIB1 CIBAR1 SLC35B1 BTBD8 C8orf34 DPEP3 VPS72 MVD
MRPL55 RNF207 FBXL3 NXPH3 MYBL1 PTPN18 SYTL2 MLLT10 OR52I2 GZMA ATP12A IFT54 FBLN2 ASH1L LIMCH1 CPS1 SKAP2 VDAC1 CD3E SMARCC1 MAP3K21 JADE2 MAPK8 PHYHIPL DEF6
NDST1 IER5 MIOS SPATC1 RAD51C SNX18 IGSF21 GRM3 POLI NPTX1 CCNYL1 SPRYD7 CHEK1 IGFN1 SERINC1 CDH18 GTF3C4 GRAMD1B CD70 ACYP1 AKT3 STARD6 AP4E1 NDEL1 COA5
DSC1 CDK5R2 HS3ST2 XAB2 KCNIP3 JADE3 NR4A3 CCND1 TUT1 E2F8 TMEM178A R3HDM2 SLC35B3 IL20RB EED PPP1R17 LYSET GLOD5 OR1N2 RTN3 SASH3 DSN1 CEL DKK3 TMC3
PRRT3 SAMD7 MAPK10 DNM1L PAK5 GAL3ST4 RPSA EYA4 POLR3C FANCL ARHGEF12 SH3GL2 RUBCN SLC4A10 PKNOX2 THSD7B PDE1A LARP4B KLF9 CUL9 TNNT3 CA1 BNIP1 MMP16 CDKL5
FBRSL1 DDX25 PPP1R35 NUP62 MRPS24 KLF13 IQGAP3 FOXS1 AGGF1 ETV5 NUDT11 HOXB3 FNDC3A EMP3 FIGLA CYTIP LAMC2 LEMD3 REN TBR1 ZNF655 MAP3K11 FLRT1 TRIM33 TCTN3
FAM110C GSC2 SPC24 DOK5 PTBP3 PSD3 USHBP1 CAP1 CLEC4F ABRA L3MBTL3 SLC10A7 RCSD1 ZNF239 TMEM179B SLC25A36 UBE2E1 MOV10L1 GMPPB FNDC8 GALNT14 ATP2B1 CNBP PRKAA2 PTK7
CAMK1 SETD4 BMP3 LINGO1 ARC RDH10 TMEM167B PLXNA2 DIRAS2 NPL CNEP1R1 TVP23B INSM2 TMEM236 GCM2 CFAP119 LAMC1 WDR62 SLC2A10 SERPINB13 UCHL5 ZNF648 GRIA2 CSF3R LRRTM3
KLHL41 GALR3 ST6GALNAC6 TLX1 PARD6B ASCC3 FBXL20 RGS12 SETD3 SLMAP PCDHGA1 DTYMK TNFAIP3 CA5B ARL11 FAM228B KLHL40 ARHGAP25 NOTUM MDFIC TESMIN PER1 B9D2 ENTREP2 ZNF146
GSK3B GDF7 OAZ3 DDIAS IPMK DOCK3 YME1L1 SLAMF6 FRMD6 ANTXRL GRIK3 PLA2G15 IL17RA FAF2 SYNJ1 SIRPA MMP17 TMEM138 PCLO NADSYN1 SCN2A SLC17A5 STARD3 MYL4 SSNA1
ATP6V1G2 ARHGEF7 CBR4 CAND2 RTF1 LHX2 SNAI1 CRLS1 ENOPH1 SYNGR1 PRR3 ING2 SPMIP9 ALDOA COX20 SCN1B TTC9B TMEM86A NR4A1 IL13 NOAZFP NSG2 CLDN8 FBXO46 CLSTN2
PLA2G5 VGLL2 CCN2 FOS AASDH RWDD1 TATDN2 ANKRD29 DUSP29 PRR15 ANKRA2 BRIP1 MIEF1 ADRB1 DDX4 TPK1 ACTR6 KCNMB4 PSPN ARHGEF16 SLC30A2 HMGCR ATP13A1 GNB1L EIF4A2
TBC1D8 ABCB6 SAA1 NSD1 MTMR7 ARFIP2 UNC13B RLF ACOT12 ALG6 PDSS2 PTCRA TFPT HERPUD2 GPR35 DLGAP4 HHIPL2 SPINT1 CEP170B CHAC1 SCO1 MTERF2 EFCAB6 GAL3ST3 NAGK
TSNAXIP1 ADORA1 STRC ACIN1 RYR2 ADGRD1 SLF1 GABPA UBE2Q1 ABCA6 AFF1 ELAPOR1 SYN1 EDC4 PRDM1 KEL DENND1C CEP20 BBLN ARHGAP26 PDK1 TCEAL5 CPLX3 VOPP1 LMBRD1
CCNC GPR137C KCNV1 QTMAN LPIN3 PEX12 ME3 ASRGL1

Low expression (618):
EBP, OR10A2, GSTCD, PDP2, VGLL1, PRSS41, ADAMDEC1, CCDC177, MAB21L2, CRYBG1, ZCCHC4, CLEC10A, TRPM5, PLPP4, FAM221B, TTLL12, TMF1, TXNRD3, MYCBPAP, RIC8B, ATP11C, DNM2, CYP2E1, OAS1, PIEZO2,
DECR1, NHSL1, CYP1B1, TYK2, TRIP11, ADAT1, CHAF1A, PAQR6, NAA80, HSD17B2, LRAT, BEND3, TCEA3, PDCD2L, CTXN2, ANGPTL4, CHORDC1, PIK3R4, PI4K2B, GNG7, PRDM14, FAM184A, LRRC49, NOS2, SYCP2,
SGCE, MEPCE, CHST7, FBXO5, LRCOL1, ACTL7B, TMEM97, RAB32, CAPN9, SLC38A10, DNAJB4, PPY, NUP210L, KRT13, TAPBP, HEPHL1, TREX1, PNP, MIP, ISCU, ACTR5, SLC5A8, CEP164, SPO11, PLSCR5,
SPMIP3, CYP2C18, ARMC7, MMP10, HGS, POLR2B, ZBTB25, MYLK4, CSF2RA, MKNK1, CST8, FFAR4, FAM209B, STYXL1, CYP2C9, OR52H1, MSS51, METTL21A, ANGEL2, OR52B2, EBF3, PAX2, PSMG2, UFC1, CHRNA3,
PPP4C, ELOF1, RASSF9, IGBP1, UPK3BL1, MAEL, SLC35A3, VPS50, DYNLT2B, PLD5, LPO, OR2AG1, BNC2, NFATC1, ZFHX3, RLBP1, TRIM26, ARHGAP36, CDKAL1, PANX3, DOCK11, SMPX, UTF1, PTTG1IP, TMCC3,
VARS1, PDE3A, KDF1, MZT2A, BCLAF3, EPAS1, DFFA, TP53I13, LARS2, FBP1, HDAC11, ARL6IP6, KIAA0040, LMOD2, PTBP2, SHLD1, CCDC34, NSG1, SLC38A9, HAPSTR1, ZFAND5, FIG4, REPS1, TMEM225, SCN10A,
TMEM204, NFATC2, NOTO, OC90, PAQR5, ITIH5, CFAP161, BET1, FAM90A1, ITPKB, ISYNA1, PARVA, MPND, BBS2, TOP3A, CCDC89, UBE2V2, NAALADL2, SBNO2, MGP, AAMP, PRDM9, SLAMF7, C8orf58, TRNT1,
JKAMP, ZFAND2A, CAPN5, GCH1, LIPH, MCM8, MOK, HNF4G, OR8I2, SMTN, SLC67A2, TAFA5, TSTD2, CDCA4, ABHD4, GP1BA, ENTPD2, MRPL1, ALDH16A1, SULT1C3, TIRAP, ERI1, PAQR7, ENKUR, VSIG10,
RGCC, UVSSA, COL9A2, TRARG1, S1PR2, MEI4, SOX15, WDR46, PKD2L2, CTNNAL1, NAPEPLD, AXIN1, CEP120, LOC101929327, TEDC1, DPP6, TNIP3, C20orf141, ERP27, ZNF558, IFT122, GPR22, COPB2, CTNS, RAD51B,
B4GALNT2, SMIM3, SLC30A10, SPAG7, TMEM176A, PAPPA2, SDCBP2, NUP93, BCL2L12, RENBP, LGALS3, PDGFRL, OVCA2, ANKDD1B, NOP9, GKAP1, MIOX, PCYT1A, COL8A2, MESD, ZBTB5, IFT52, BBC3, ECSIT, SPP1,
SEC24C, PAK2, NPHS1, IL27RA, NLRP12, RILP, ZFP82, MEGF11, SNCG, CAVIN3, MARK4, HLTF, ZNF462, TMED10, ZFAND2B, TMEM53, ABCG2, H3C8, FITM1, RUBCNL, AAR2, ISLR, REG1B, PDE6H, CIB1,
ATP2B3, CPSF2, FERMT3, JAG1, EVI2B, TMEM17, ECH1, PCBD1, DDX60, SNRNP48, UPK3B, SHE, KRT34, REEP4, SLBP, TMEM106C, SP6, PHACTR3, GNRH1, TRIM68, RNF7, IL4I1, TCHP, WDR38, TKT,
OR14J1, FBXW10, ADI1, CASKIN2, ZSCAN22, FABP5, ADH1C, PTHLH, ARMCX6, TCN2, TEX261, LANCL3, AHCYL2, ANAPC1, TMEM67, STAB1, PRPSAP2, PENK, PLD2, HOXB6, RIOK2, LOC101929469, TCF7L1, BCAR1, CISD2,
TFPI, SRPRB, SMS, DCTD, OR1M1, NECAP1, NDNF, ARRDC5, RAB13, IFNGR1, CCDC127, ELOVL3, RIT1, GET4, SNAPC4, LRRC8C, ASB14, CDR2, ERCC4, ENPP4, VAV1, PTX4, RTP1, IGFBP7, ENPEP,
FMOD, PCYOX1L, EML3, MYLK, PKNOX1, CLPSL2, DPF3, LDLR, UBN2, HAUS3, CACFD1, TRIM9, TMBIM1, TAPBPL, ADAP2, CDC50B, CNIH2, STAMBPL1, CP, NOX3, USP39, SERTAD4, EXOSC3, SCPEP1, S100A5,
WDR55, NDUFA12, NLRP3, CLEC4D, APOOL, COL9A1, TAS2R1, AMACR, HCK, CDIN1, RUSF1, SERP1, KLHL24, OR2V2, TIMP3, ZC3H11D, ZBTB7B, ZNF217, CACUL1, ERLIN2, TPST2, CENPU, IER3IP1, MARCHF8, EPYC,
NCSTN, GPAT2, UQCRC1, UBLCP1, SBK3, BPHL, NANP, ENO4, SYDE2, LRSAM1, DNAAF11, KIF17, KCNN3, SPATA22, CMTM8, SLC27A4, HDDC2, MRGPRE, CLPTM1, TAF15, ANKUB1, LRRC61, CTSE, LAMP2, TBX21,
HAUS1, SLC22A12, ATP2C1, QNG1, ZPR1, SLC12A8, ZNF23, MAP7D3, UBE2V1, SLC25A27, GPRC5B, PLEKHA1, FBXO48, MAPKBP1, KASH5, TOP3B, TGDS, DTD1, PATL2, CHRNE, KCTD9, PRKCD, TRPM3, REC8, FASTKD3,
SLC25A25, TSPAN8, OSTM1, SPPL2C, CFAP54, RHOB, CACNA2D3, LRIG1, STEAP3, LAIR1, SFTPC, TMEM26, HADHA, SERPING1, OLIG3, OR1B1, OSTC, CD8B, MAGED2, KIRREL2, TMEM260, ZBTB49, TAS2R40, UBE2Q2, AMDHD2,
GPATCH11, FPGS, PNPLA5, PPP4R1, RCBTB2, VSIG8, TRMT10A, CACNB2, SCNM1, PRKCH, BTBD16, TEDDM1, SLC4A9, CD302, PRSS42P, CD248, MMP9, SEMA7A, LOC100507656, SPR, ACY3, ADAM28, CD74, BMPR1B, CDADC1,
LRBA, FBXW2, CYP27B1, NEK5, MOSMO, EPPIN, UQCRQ, TAS2R60, CCL11, TUBB1, CACNA1C, TLE5, GRM6, MECP2, CHERP, RNASE4, GGH, ROPN1L, LAMTOR4, FBXO8, MRPL13, COA8, TMEM209, DDX52, CBLIF,
PRRG4, INMT, DNAI2, XKR6, EVX1, PUF60, CFAP44, ZZZ3, IL17RC, KLF1, PPIH, KLK10, CNIH1, PARP12, SRP72, C1GALT1, DCUN1D4, TMEM143, TMIGD1, TASP1, GPC5, RASSF8, CRISP2, ADAMTS6, C20orf96,
PBDC1, APOC4, ZMPSTE24, ESPL1, ARMH4, MLF1, DET1, CCDC158, TXLNG, FZD8, IQCF5, HEXIM2, OMP, SLC38A1, METRN, EZH1, SFT2D2, TBC1D10C, GIMAP1-GIMAP5, ATP1A2, PIK3IP1, TMEM186, DHRS13, EPC1, LETM1,
SLC25A34, CHPT1, DTWD2, CA8, CDC27, KRT71, ZNF627, MORN3, CD14, TCERG1L, FOXC1, B3GNT2, GOLPH3L, PCSK4, SCARF2, DNAJC5G, SDC4, WNT1, KCNIP1, GRIA4, PTPN13, RPL27, RASIP1, HTR2B, DCXR,
OR10S1, FLVCR2, PLXNB2, DENND2C, CD177, TMEM202, VIM, FAM162A, GPN3, CUL4B, FZD1, FGFR1, SPARC, INTS4, LONP2, EPB41L3, IL13RA1, CANX
